Organism: Caenorhabditis elegans
Source: Gene Ontology annotations
Aspect: biological process
Evidence codes: IGI genetic interaction; IMP mutant phenotype

Genes annotated directly (8):
- atat-2 (Alpha-tubulin N-acetyltransferase 2): involved in, IGI with mec-17 PMID:20829795; IMP PMID:20829795; IGI with mec-17 PMID:24846647; IMP PMID:24846647
- flp-10 (FMRF-Like Peptide): involved in, IMP PMID:26096732
- glr-1 (Glutamate receptor 1): involved in, IMP PMID:22958824
- mec-12 (Detyrosinated tubulin alpha-3 chain): involved in, IMP PMID:20829795
- mec-17 (Alpha-tubulin N-acetyltransferase 1;N-acetyltransferase domain-containing protein): involved in, IGI with atat-2 PMID:20829795; IMP PMID:20829795; IGI with atat-2 PMID:24846647; IMP PMID:24846647
- nlp-1 (Neuropeptide-like protein 1): involved in, IMP PMID:26096732
- sol-1 (Suppressor of lurcher protein 1): involved in, IMP PMID:22958824
- sol-2 (CUB domain-containing protein): involved in, IMP PMID:22958824

GO term: thigmotaxis
The directed movement of an organism along a spatial gradient of mechanical contact with solid surfaces, typically manifested as a preference for maintaining proximity to walls, edges, or boundaries.
Identifier: GO:0001966
Synonyms: taxis in response to touch stimulus
Parent terms: is a behavior
